Organism: Homo sapiens
Source: GTRD 20.06
Method: at least one ChIP-seq meta-cluster of the factor in the promoter, -1000 to +100 bp from the transcription start site

Bound genes (1048):
AAAS, AAMP, AARS2, ABCA17P, ABCA3, ABCF2, ABHD16A, AC002310.4, AC004825.2, AC005393.1, AC008438.2, AC008735.2, AC008897.2, AC010319.3, AC011465.1, AC011466.1, AC011700.1, AC012358.3, AC018653.1, AC022007.1, AC068831.6, AC074032.1, AC078846.1, AC078922.1, AC078929.1,
AC083880.1, AC087362.2, AC093152.1, AC100793.2, AC104534.1, AC105389.1, AC108449.1, AC125494.1, AC137579.1, AC145207.2, AC243967.3, ACADVL, ACOT8, ACSM2A, ADCY3, ADGRE2, ADRM1, AF129408.1, AFG1L, AIFM2, AIMP1, AK4, AKAP12, AKR1A1, AL022157.1,
AL031386.1, AL034349.1, AL049597.2, AL049648.1, AL136985.2, AL139035.1, AL161640.1, AL358472.4, AL390195.1, AL391095.3, AL392172.1, AL512791.1, AL592295.4, AL606491.1, AL645941.1, ALDH1A3, ALDH1L2, ALDH7A1, ALDOC, ALKBH1, ANGEL1, ANGPT2, ANKLE2, ANKRD44, ANXA11,
AP001160.2, AP001267.4, AP005329.3, AP1G2, AP3D1, APBB3, APC, APLP1, APLP2, APOBEC3B, APOE, ARFRP1, ARHGAP33, ARHGAP4, ARID1A, ARID1B, ARID5B, ARIH1, ARMH1, ARPC1B, ARRDC3, ASCC2, ASH1L, ATG5, ATN1,
ATP10D, ATP6V0B, ATP6V1G1, ATXN2, BAHCC1, BARHL2, BEX1, BLTP2, BMPR1B, BORCS8, BPNT1, BRD2, BRF2, BRWD3, C12orf60, C19orf12, C2CD3, C2orf72, C4orf46, C8orf34-AS1, CA14, CACNA2D4, CALM1, CAPG, CAPN1,
CAPN1-AS1, CAPN10, CASTOR1, CASTOR3P, CBLL1, CBLN3, CCDC106, CCDC112, CCDC124, CCDC134, CCDC138, CCDC39-AS1, CCDC57, CCDC62, CCND3, CCNO, CCNO-DT, CCPG1, CD27-AS1, CDC42EP1, CDC42EP3, CDC50A, CDCA2, CDCA7L, CDH22,
CDK12, CDK19, CDK4, CDK8P1, CDKL3, CDKN2A, CDKN2C, CENPS, CENPS-CORT, CEP120, CEP126, CEP170, CEP290, CFL1, CGGBP1, CGN, CHCHD10, CHD5, CHD7, CHD8, CHRM3, CISD1, CLCN3, CLIC1, CLPP,
CLSPN, CNNM2, CNNM3, CNNM4, CNOT4, CNTD1, COASY, COLGALT1, COMMD3, COPG2, COX14, CPSF1, CPSF4, CREB5, CREM, CRIP3, CROT, CRTAP, CSK, CSNK1E, CTDSPL2, CTNND1, CTPS1, CXXC1, CXXC5,
CYB5D1, CYP2G1P, CYP2T1P, CYP4V2, CYRIB, DAND5, DCAKD, DCP1A, DDX11, DDX11-AS1, DDX39B, DDX39B-AS1, DDX56, DELE1, DENND1A, DEPP1, DESI2, DGAT2L7P, DIPK1A, DIRC3, DLG2, DLG4, DMAP1, DNAH6, DNAI3,
DNAI4, DNAJC27-AS1, DNASE2, DOCK5, DOHH, DR1, DRC10, DRG2, DST, DTNA, DTX3, DUSP7, DYRK4, DYTN, DZANK1, ECH1, ECSIT, EFCAB11, EGLN2, EIF2D, EIF3K, EIF4A3, ELF3, ELP3, EMC3,
EML2, EMP2, ENDOG, ENSG00000064489, ENSG00000100101, ENSG00000145075, ENSG00000180385, ENSG00000181819, ENSG00000188185, ENSG00000188280, ENSG00000196826, ENSG00000203363, ENSG00000204060, ENSG00000204584, ENSG00000205625, ENSG00000215158, ENSG00000220804, ENSG00000223473, ENSG00000223745, ENSG00000224367, ENSG00000225938, ENSG00000226355, ENSG00000226965, ENSG00000227946, ENSG00000228548,
ENSG00000228624, ENSG00000229716, ENSG00000230021, ENSG00000230310, ENSG00000230555, ENSG00000231441, ENSG00000232022, ENSG00000236382, ENSG00000237206, ENSG00000237786, ENSG00000237854, ENSG00000239569, ENSG00000239969, ENSG00000242073, ENSG00000244619, ENSG00000248121, ENSG00000248278, ENSG00000250629, ENSG00000250666, ENSG00000251537, ENSG00000253244, ENSG00000253552, ENSG00000254363, ENSG00000254699, ENSG00000254860,
ENSG00000255007, ENSG00000255339, ENSG00000255819, ENSG00000255872, ENSG00000256351, ENSG00000256646, ENSG00000256717, ENSG00000257433, ENSG00000257800, ENSG00000258790, ENSG00000258957, ENSG00000259003, ENSG00000259053, ENSG00000259080, ENSG00000259404, ENSG00000259609, ENSG00000260874, ENSG00000261423, ENSG00000263963, ENSG00000264070, ENSG00000266824, ENSG00000266904, ENSG00000267261, ENSG00000267475, ENSG00000267737,
ENSG00000268133, ENSG00000268279, ENSG00000268784, ENSG00000270954, ENSG00000271741, ENSG00000271784, ENSG00000271991, ENSG00000272384, ENSG00000272911, ENSG00000276100, ENSG00000276805, ENSG00000279036, ENSG00000279630, ENSG00000280138, ENSG00000280359, ENSG00000280734, ENSG00000281010, ENSG00000281656, ENSG00000282836, ENTREP3, EPN1, EPN2-AS1, EPOR, EPRS1, EPS15,
ERAP1, ERCC6L2, ERCC6L2-AS1, ERI3, ERICH1, ERLIN2, ETFDH, EXD2, EXOC3, EXOC8, F12, F2RL1, FABP5P3, FAF1, FALEC, FAM110A, FAM114A2, FAM13B, FAM151B-DT, FAU, FAXDC2, FBXL19, FBXO11, FBXO17, FBXO24,
FBXO25, FBXW11, FBXW7, FERMT2, FGG, FHAD1, FHL2, FLJ12825, FNBP1, FOXM1, FOXO4, FSTL5, FZD2, GAD1, GALE, GALK2, GALNT5, GANC, GBA1, GBF1, GCA, GCFC2, GCNT2, GFI1B, GGH,
GIPC1, GLB1L, GMNN, GNAS, GNAS-AS1, GOLPH3L, GORASP1, GPALPP1, GPATCH2, GPI, GPR161, GPR20, GPRC5C, GPX1, GRB2, GRM4, GRN, GSE1, GTF2IRD1P1, GTF3C2, GTF3C2-AS2, GXYLT2, H2AC11, H2BC11, H2BC5,
H3P25, H4C11, HAND2, HAND2-AS1, HAP1, HCFC1-AS1, HCP5, HDLBP, HERC4, HHIP, HHIP-AS1, HIGD2A, HINFP, HIRIP3, HK1, HLA-DMA, HMGCR, HNRNPL, HOMER2, HOTAIR, HRAS, HRK, HSD17B1-AS1, HSD17B4, HSPD1,
HSPE1, HSPE1-MOB4, HYAL3, ICMT, ICMT-DT, IDE, IER5, IFNLR1, IFT20, IFT81, IGFLR1, IGSF21, IL11RA, IL6, ILF2, IMPA2, IMPDH1, INAVA, IRAK2, IRF2BP2, ISG20, ISYNA1, ITGA11, ITGAL, ITGB3BP,
ITPR1, JUN, JUP, KANSL1, KCNJ5-AS1, KCTD9, KDM2B, KHNYN, KIAA1143, KIF20B, KIF3A, KIZ, KLHL21, KLK4, KLRC4, KMT2B, KMT2C, KMT2E, KRTAP5-14P, LARP4, LDHB, LDLR, LHCGR, LIAT1, LIMS1,
LIMS2, LINC00459, LINC01276, LINC01411, LINC01562, LINC01623, LINC01703, LINC01730, LINC01775, LINC02870, LINC03009, LINC03011, LINC03065, LINC03100, LLGL2, LOC100506235, LOC101926907, LOC101928782, LOC102723971, LOC105274304, LOC105370777, LOC105371430, LOC105378482, LOC107984643, LOC124900275,
LOC124904048, LOC124904542, LOX, LPIN3, LRCH4, LRFN1, LSM10, LTBP4, LTO1, LXN, LYPLA1, MAFB, MAFF, MAGED2, MAN2A2, MAP2K4, MAP2K6, MAP3K10, MAP3K4, MAP4K1, MAPK14, MAST4, MAT2B, MBD6, MBL1P,
MBTD1, MDGA1, MDH1, MDN1, MED17, MEG3, METTL13, METTL27, METTL2A, METTL2B, MFN1, MGAT4B, MGAT5B, MIER1, MIR124-1HG, MIR1915, MIR1915HG, MIR34AHG, MIR365A, MIR4418, MIR4453HG, MIR4638, MIR4744, MIR615, MIR6796,
MIR6835, MIR6880, MIR99AHG, MISP3, MKNK2, MKRN1, MMADHC, MNMIP1, MPP2, MPV17L2, MRO, MRPL32, MRPL36, MRPL49, MRPL55, MRPS23, MRTFA, MSH5, MSH5-SAPCD1, MTCO3P12, MTF2, MTND5P11, MUS81, MVB12A, MXI1,
MYBL1, MYC, MYCBP, MYCL, MYL12A, MYO10, MZT2A, NAA38, NAA60, NAA80, NBAS, NCBP1, NCKAP5, NCOA2, NCOR2, NDRG2, NDUFA12, NDUFB8, NDUFS5, NDUFS6, NEDD1, NELFE, NELL2, NEUROD2, NFE2L1,
NFE2L1-DT, NFYC, NGDN, NLRP1, NMB, NMT1, NOL12, NOP16, NPHS1, NR5A2, NRF1, NT5C1A, NTN3, NUFIP1, NUFIP2, NUS1, OBSL1, OGA, OLFM1, OLMALINC, OS9, OXSR1, PACSIN2, PACSIN3, PAFAH1B3,
PAIP2, PALLD, PALS1, PAMR1, PAPSS1, PARP8, PARVG, PASK, PBX1, PCGF2, PCNX1, PCTP, PDCL3, PDE11A, PDE1A, PDE4B, PDE4D, PDE7B, PDXP, PDXP-DT, PEMT, PERP, PEX13, PEX5, PFDN6,
PGAM1P5, PHACTR3, PHETA1, PHOSPHO1, PIERCE2, PIGL, PIGU, PIM2, PIN4, PIP5KL1, PITPNC1, PKM, PLCXD1, PLD3, PLEKHA3, PLEKHA7, PLK3, PLS3, PML, PMM1, PMS2P3, PNKD, PNKP, PNP, PNRC2,
PODXL, POLD4, POLR1B, POLR2G, POLR3F, POM121, POM121C, POP4, PPA2, PPFIA3, PPIA, PPM1B, PPP1R14B, PPP1R7, PPP1R9A, PPP2R3C, PPP6R2, PRCD, PRKAR1A, PRKCB, PRKRIP1, PRLR, PRORP, PRORSD1P, PROX1-AS1,
PRPSAP1, PRR15, PRRT4, PRRX2-AS1, PRSS23, PRUNE2, PSMA2, PSMB3, PSMB5, PSMC1, PSMD13, PSMG1, PTCD1, PTK2B, PTPN1, PTPN12, PTPRF, PUM1, PUS10, PYGB, RAB11FIP4, RAB34, RAB37, RAB5C, RAC2,
RALBP1, RARA, RASGRF1, RBBP5, RBM11, RBMS3, RBMS3-AS3, RCAN1, RDM1, RDM1P5, RECK, REX1BD, REXO4, RFFL, RFX5, RFX5-AS1, RFXANK, RGS16, RIMOC1, RIT1, RN7SL352P, RNF11, RNF113A, RNF167, RNF168,
RNF182, RNF4, RNF7, RNU5F-1, RNU6-163P, RNU7-174P, RPA3, RPIA, RPL10, RPL27P7, RPL3, RPL37, RPL7L1, RPP25L, RPS25, RPS6P11, RRAGC-DT, RSPRY1, RTCB, RTL8C, RTN4, S1PR1, SAMD10, SCN2A, SCN7A,
SCNN1A, SCPEP1, SDHB, SEC11A, SEC22C, SEMA3E, SEMA4A, SEMA6A, SEMA7A, SEPTIN11, SEPTIN7P9, SERINC5, SERTAD2, SETD5, SETD6, SF3B1, SGK1, SGSM1, SGSM2, SH2D6, SH3BP5, SH3KBP1, SHB, SHISA8, SIAH2,
SIPA1L3, SIRT3, SKAP2, SKIC2, SLC16A11, SLC16A2, SLC22A5, SLC25A11, SLC35A4, SLC35E2B, SLC35E4, SLC38A4, SLC39A1, SLC46A1, SLC5A4-AS1, SLC6A6, SLIRP, SMAD7, SMIM45, SMPD4BP, SMTN, SNAP23, SNHG19, SNORA71A, SNORD13,
SNORD60, SNORD83B, SNX19, SNX21, SNX27, SON, SORBS3, SOS2, SOX2-OT, SP4, SPACA5, SPACA6, SPAG4, SPATA17, SPATS2L, SPEF2, SPG11, SPIN2B, SPRTN, SPTB, SQSTM1, SRD5A3-AS1, SREK1IP1, SRP14-DT, SRSF10,
ST6GALNAC6, ST6GALNAC6-1, ST7-OT4, STAT3, STKLD1, STMP1, STN1, STOML1, STRADA, STX1A, STX1B, STXBP5L, SUPT16H, SVOP, SYDE2, SYMPK, SYNGR4, TAF4B, TANK, TAPBPL, TAX1BP1, TBC1D8B, TBCK, TBPL1, TCEA1,
TCERG1, TCF15, TDP1, TDRKH, TEDC1, TEDC2, TES, TGFA, THAP8, THOP1, THUMPD3-AS1, TIAL1, TKTL1, TLE5, TLX1, TM9SF3, TMEFF1, TMEM101, TMEM107, TMEM120B, TMEM126B, TMEM167B, TMEM167B-DT, TMEM17, TMEM18,
TMEM30A-DT, TMEM39A, TMEM50B, TMEM52, TMEM53, TMEM59, TMEM87A, TMEM87B, TMEM9B, TMSB15A, TMTC3, TNFAIP1, TNIP1, TNKS, TNNC2, TOMM70, TP53RK, TP53TG1, TRAIP, TRAK2, TRAPPC2B, TRAPPC4, TRAPPC6B, TRAV6, TREX1,
TRIM35, TRIM41, TRIM65, TRMU, TRPT1, TSC22D1, TSR1, TSSC4, TSTD2, TTC19, TTC32, TTC9B, TTI2, TUBGCP4, TZMP1, UACA, UBA52, UBC, UBE2D4, UBE2Z, UGCG, UMAD1, UQCC1, URGCP, URI1,
USP2, USP38, USP44, UTP18, UXS1, VASN, VCAN, VIM, VMP1, VPS26C, VPS33B, VPS33B-DT, VPS51, VPS53, VTRNA1-3, WBP11, WDPCP, WDR26, WDR38, WDR46, WDR62, WDR73, WDR75, WEE1, XIAP,
XPO1, YAP1, YAP1-DT, YTHDF2, Y_RNA, ZBTB17, ZBTB35, ZBTB4, ZDHHC1, ZDHHC16, ZDHHC18, ZFP1, ZFP30, ZGPAT, ZHX2, ZMYM6, ZMYND15, ZNF106, ZNF182, ZNF217, ZNF224, ZNF227, ZNF230, ZNF230-DT, ZNF250,
ZNF277, ZNF362, ZNF43, ZNF438, ZNF474, ZNF475, ZNF512, ZNF540, ZNF547, ZNF564, ZNF56P, ZNF579, ZNF627, ZNF629, ZNF654, ZNF684, ZNF764, ZNF790, ZSCAN29, ZSWIM2, ZSWIM3, ZSWIM7, ZYG11B

Factor: ZNF322 (zinc finger protein 322)
